Organism: Mus musculus
Source: miEAA, GO Annotations indirect mature

microRNAs (25):
mmu-let-7b-5p, mmu-miR-1967, mmu-miR-377-3p, mmu-miR-1843a-5p, mmu-miR-329-3p, mmu-miR-1193-3p, mmu-miR-3067-5p, mmu-miR-466o-3p, mmu-miR-709, mmu-miR-139-5p, mmu-miR-466m-3p, mmu-miR-665-3p, mmu-miR-362-3p, mmu-miR-181a-5p, mmu-miR-342-3p, mmu-miR-5135, mmu-miR-324-3p, mmu-miR-466f-3p, mmu-miR-10b-5p, mmu-miR-5099, mmu-miR-297a-5p, mmu-miR-692, mmu-miR-466i-3p, mmu-miR-10a-5p, mmu-miR-3082-5p

microRNA set: HOPS complex (GO:0030897)
